positive regulation of neutrophil apoptotic process
Mus musculus, Gene Ontology annotations

Any process that activates or increases the frequency, rate, or extent of neutrophil apoptotic process.

Identifier: GO:0033031
Synonyms: up regulation of neutrophil apoptosis; up-regulation of neutrophil apoptosis; upregulation of neutrophil apoptosis
Parent terms: is a positive regulation of immune system process; is a regulation of neutrophil apoptotic process; is a positive regulation of myeloid cell apoptotic process; is a positive regulation of leukocyte apoptotic process
Regulates: positively regulates neutrophil apoptotic process
Aspect: biological process
Evidence codes: IEA electronic annotation; IMP mutant phenotype; ISO sequence orthology; ISS sequence or structural similarity

Genes annotated directly (5):
- Hcar2 (hydroxycarboxylic acid receptor 2): involved in, ISS
- Cd44 (CD44 antigen): involved in, ISO
- Pik3cb (phosphatidylinositol-4,5-bisphosphate 3-kinase catalytic subunit beta): involved in, IEA; ISO
- Anxa1 (annexin A1): involved in, IMP (occurs in bone marrow macrophage) PMID:21957127
- Pik3cd (phosphatidylinositol-4,5-bisphosphate 3-kinase catalytic subunit delta): involved in, ISO
